Set: Intralaminar nuclei of the dorsal thalamus
Species: Mus musculus
Database: Enrichr library Allen Brain Atlas
Set type: genes expressed above or below the brain average in a brain structure
Resource: http://www.brain-map.org/

Up-regulated or higher (301):
Aacs Abhd12b Abhd16b Acsl3 Adamts19 Adarb1 Adarb2 Adgra1 Adgrf1 Adra2b Agfg1 Agrn AIM1 Akr1e1 Alk Amotl1 Anapc7 Ankrd34c Arhgap6 Arl3 Arsj Asb10 Asb9 Atg4b Atp10a
Atp11a Avpi1 Axin2 B4galt5 Bace2 Bloc1s1 Bmal1 Bok C16ORF96 C1ORF95 C2ORF88 C9ORF142 Cacna1c Cacna1g Cacnb2 Cacng4 Cacng5 Calb1 Camk2d Cbln4 Ccdc136 Cd44 Cdkl1 Cemip2 Cenpk
Ces5a Chrna4 Chrnb2 Chst10 Chst8 Clmn Cnksr3 Cntn4 Col12a1 Col15a1 Cpne7 Creg1 Ctnnb1 Ctnnd1 Ctrc Cwh43 Cxcl5 Ddah1 Ddhd1 Cit Dhx35 Dipk1c Dlgap5 Dpysl5 Dsg3
Dync1li1 Elmo1 Eml1 Eml3 Epha1 Epha2 Epha8 Ero1b Esyt2 Ets1 Evl Extl3 F2r Fabp1 Fam110b Fam20c Far2 Fem1c Fgf16 Fhdc1 Flnb Fryl Fzd5 Gabbr2 Gabra4
Galnt17 Gc Gbx2 Gcat Rgs16 Gdf11 Gdpd5 Gjc1 Gkn2 Glce Gpat2 Gpc1 Gpr12 Gpr151 Gpr153 Gpr4 Grid2ip Grm1 Gss Gsto2 Gtf2ird1 Hjv Hrh3 Iah1 Ifnb1
Igfbp5 Il12a Il15ra Inpp4b Inpp5a Irag1 Irf8 Kcna4 Kcnc2 Kcnip4 Kcnj12 Kcnj9 Kitl Klf6 Kremen2 L1cam Lef1 LHFP Lhfpl2 Lhfpl3 Lrrtm1 Lrtm2 Lypd6 Lypd6b Maob
Marco Mcub Mef2a Mgat5b Mgst3 Mical2 Mif4gd Mlycd Mrps28 Myo1b Necab1 Nin Nkd1 Nrip3 Nt5dc3 Ntng1 Ogg1 Olr1 Opn3 Oprm1 Or14j1 Or4c3 Osbpl3 Osbpl5 Oxnad1
Oxsr1 Pamr1 Pappa2 Pcdha5 Pde7b Pdp1 Pglyrp3 Phactr2 Phactr4 Pkmyt1 Plcb4 Plekha7 Plekhg1 Pmvk Ppp4r4 Prc1 Prdx4 Prkcd Prkch Prkg2 Prox1 Prr11 Pstpip1 Ptpn3 Ptpn4
Rab37 Rab3c Rab4a Ramp3 Rasl11a Rbfox1 Rbm6 Rest Retreg1 Rgs8 Rhbdd3 Rhoc Rims2 Rims3 Rora Rorb Rrad Rreb1 Rxrg Samd5 Scai Scarf1 Sdk2 Secisbp2l Sema4g
Septin10 SERPINB4 Sh3d19 Shc1 Shc3 Shisa9 Shisal1 Slc17a8 Slc22a16 Slc23a2 Slc25a37 Slc29a1 SLC35E2B Slc7a13 Slitrk6 Snupn Snx29 Snx31 Socs6 Spock3 Spon1 Sptlc2 Srgap1 St3gal4 Stard6
Stx5a Stxbp6 Syt7 Syt8 Syt9 Taf1 Tafa4 Tanc1 Tbc1d25 Tbck Tcf7l2 Tdrd7 Tecta Tekt5 Tektl1 Polk Tent5d Tgds Th Timp3 Tlcd4 Tln2 Tlr9 Tm4sf20 Tmem150a
Tmem163 Tmprss3 Tnc Tnnt1 Tox Tox3 Trip13 Trpm6 Tspan14 Tspan33 Ttc19 Ube2e3 Uros Vangl1 Vav3 Wnk2 Wnt4 Xylt2 Ybey Zap70 Zdhhc11 Zdhhc22 Zfp423 Zfp579 Zfp804a
Zmat4

Down-regulated or lower (300):
Crybg3, Zfp202, Barx1, Ctbp2, Bcr, Olfml2b, Kifc1, Rps18, Msrb2, Scg3, Galnt11, Tmeff1, Pef1, Kcnc4, Cntd1, Upk1b, Sigmar1, Rapgef4, Atp13a3, Krt25, Cdkn2b, Lrrc8e, Ints7, Zbtb48, Nucb1,
Enpp2, Septin14, Vgll4, Lhx4, Mob3b, Adcy3, Retn, Bcl2l10, Hcn1, Lifr, Wdr18, Cep192, Traf3ip3, Bdkrb1, Pgd, Bzw2, Polr2b, Shroom2, Ehd2, Ppp1r7, Klhl15, Ssbp2, Fuz, Pde11a, Tmem140,
Gmip, Zfyve26, Crtap, Erlin2, Kcne2, Adcy7, Rnf40, Nfxl1, Ccdc106, Crh, Pfkfb3, Slc19a2, Cygb, Syt12, Tpp1, Cox17, Fhl5, Foxb1, Gdf9, Sdf2l1, Cd4, Parm1, Bach1, Hsd17b11, Agtr1a,
Plaat3, Stc2, Det1, Lmo2, Srgap3, Sox6, Tat, Kcnv2, Gpr174, Pif1, Zfp770, Gpam, C8ORF4, Atp12a, L2hgdh, Tle3, Slc16a4, Dact2, P2rx3, Samd4, Guca1b, Galk1, Nat2, Coil, Adgra3,
Creb3l3, Gcgr, Acsm3, Kit, Prmt9, Gpt, Krt7, Dhcr7, Pycr3, Gpr85, Vangl2, Cplx4, Stk40, Tmem218, OR11L1, Alkbh5, Prickle3, Tulp4, Ephx1, Casp8, Ttll12, Vamp8, Pla2g10, Ldoc1, Gnaz,
Hspa14, Slc16a11, Stard13, Rwdd2b, Lxn, Aff4, Mbnl3, Dlg2, Igf2bp3, Chrna7, Gna15, Glis2, Dqx1, Trappc2l, Kcnk13, Otud6b, Dlx2, Pxn, Hspb2, Slc22a13, Mcee, Meltf, Mthfd2, Dpysl4, Pla2g2c,
Tmem147, Il11ra1, Msh4, Rrp36, Rbbp4, UGT2B28, Psenen, Hpcal1, Mrps6, Neto1, Stn1, Phkg1, Gstm5, Slc2a5, Fosl2, Fgl2, Gmfb, Slc32a1, Ugp2, Lck, Rc3h1, Pkig, Gpr84, Tmem39b, Slc5a6,
Vars2, Terf2ip, Prss22, Slc35b2, Pnmt, Scamp1, Entpd6, Ccdc80, Tnfrsf12a, Kcnip1, Fundc1, Snrnp27, Dhrs7, Ddit4l, TAS2R7, Garin5a, Zfp24, Rbl1, Cmtm3, Slc26a8, Rgs1, Cabp7, Penk, Best2, Kyat3,
Pfdn1, Rragb, Ctxn1, Impa2, Ccdc126, Rps20, Prelid3a, Dcaf17, Etv3, Tfap2b, Cdk5, Snx17, Col7a1, Slc6a6, Oxa1l, Scp2, Zcwpw2, Dnajb12, Gad2, Nkain3, Rcan1, Slc26a6, Tmem37, Melk, Nufip1,
Bid, Clip4, Zzef1, Timm50, Sema3a, Copb2, Muc6, Laptm4b, Golga4, Bmper, Htra1, Phactr1, Hoxc13, Jak1, Meis2, Gad1, Crp, Mdk, Lias, Tmem43, Sgcd, Rhoq, Slc9a6, Tmt1b, Crtam,
Mapre1, Ccl2, Cand2, Ano9, Slc16a14, Aox1, Washc1, Krt34, Panx3, Nkiras2, Rax, Khk, Dpf2, Usp25, G6pc1, KIAA0895, Sipa1l1, Tomm70a, Cnr1, Pipox, Ppip5k2, Phldb1, Agfg2, Apoc2, Lman1,
Slc18a1, Scnn1b, Adamtsl5, Afdn, Rbbp8, Igsf3, Zbtb39, Col6a1, Dse, Dkkl1, Chst15, Tmem125, Qpct, Gpc6, Ryk, Mlc1, Slc6a1, Erap1, Socs5, Aif1l, Htr3b, Nutf2, Bcl7b, Sox14, Tfap2a
